CUL5
Homo sapiens, miEAA, NPInter mature

microRNAs (73):
- hsa-miR-590-3p
- hsa-miR-548i
- hsa-miR-27a-3p
- hsa-miR-3125
- hsa-miR-4274
- hsa-miR-655-3p
- hsa-miR-152-3p
- hsa-miR-30d-3p
- hsa-miR-196b-3p
- hsa-miR-1297
- hsa-miR-132-3p
- hsa-miR-646
- hsa-miR-30a-3p
- hsa-miR-511-5p
- hsa-miR-9-3p
- hsa-miR-548n
- hsa-miR-367-3p
- hsa-miR-570-3p
- hsa-miR-27b-3p
- hsa-miR-548j-5p
- hsa-miR-92a-1-5p
- hsa-miR-1279
- hsa-miR-3140-3p
- hsa-miR-218-1-3p
- hsa-miR-944
- hsa-miR-573
- hsa-miR-30e-3p
- hsa-miR-363-3p
- hsa-miR-32-3p
- hsa-miR-548d-3p
- hsa-miR-92b-3p
- hsa-miR-193a-3p
- hsa-miR-708-3p
- hsa-miR-3148
- hsa-miR-409-3p
- hsa-miR-1323
- hsa-miR-1266-5p
- hsa-miR-330-3p
- hsa-miR-196a-3p
- hsa-miR-33b-3p
- hsa-miR-512-3p
- hsa-miR-548h-5p
- hsa-miR-142-3p
- hsa-miR-493-3p
- hsa-miR-33a-3p
- hsa-miR-543
- hsa-miR-4311
- hsa-miR-548x-3p
- hsa-miR-659-3p
- hsa-miR-205-5p
- hsa-miR-100-5p
- hsa-miR-326
- hsa-miR-548a-5p
- hsa-miR-548w
- hsa-miR-181d-5p
- hsa-miR-4257
- hsa-miR-1260b
- hsa-miR-548b-3p
- hsa-miR-1976
- hsa-miR-25-3p
- hsa-miR-4310
- hsa-miR-545-3p
- hsa-miR-129-2-3p
- hsa-miR-1263
- hsa-miR-610
- hsa-miR-3127-5p
- hsa-miR-182-3p
- hsa-miR-148a-3p
- hsa-miR-1260a
- hsa-miR-3160-3p
- hsa-miR-548c-3p
- hsa-miR-148b-3p
- hsa-miR-3065-3p
